GO term: negative regulation of protein localization to cell tip
Species: Saccharomyces cerevisiae S288C
Database: Gene Ontology annotations
Description: Any process that stops, prevents or reduces the frequency, rate or extent of protein localization to cell tip.
Identifier: GO:1903067
Synonyms: down regulation of protein localisation to cell tip; down regulation of protein localization to cell tip; down-regulation of protein localisation to cell tip; down-regulation of protein localization to cell tip; downregulation of protein localisation to cell tip; downregulation of protein localization to cell tip
Parent terms: is a regulation of protein localization to cell tip; is a negative regulation of protein localization
Regulates: negatively regulates protein localization to cell tip
Aspect: biological process
Evidence codes: IMP mutant phenotype

Genes annotated directly (1):
- FIG2 (Fig2p): involved in, IMP PMID:42059867
